Organism: Homo sapiens
Source: Enrichr library Orphanet Augmented 2021
Set type: genes associated with a disease
Resource: http://www.orphadata.org/

Genes (101):
PSMB1 EEF1B2 COXFA4 MRPL11 PSMA7 TOMM7 MRPL33 SNRPG TMEM258 COMMD6 MRPL51 DCTPP1 NDUFB4 STOML2 SEC61B RPL35A ATP5PO SNRPD3 NHP2 ATP5ME RPS14 NME2 RPL27 TXNDC17 ATP5PF
TMEM256 TIMM8B ATP5MG HINT1 MRPS21 SNRPD2 RPL15 MRPL47 TRMT112 PPIA SRP14 SNU13 MRPL14 RPS23 MRPS7 MRPL21 RPL26L1 UQCRQ RBIS COX7C PDCD5 PSMA2 RPL34 METTL5 POMP
KGD4 NDUFAF2 RPL39 ROMO1 UQCRFS1 RAN NDUFB6 TIMM9 LSM3 RPS18 RPS21 RPL24 ATP5PB ATP5MF NDUFAB1 RPL36A TOMM6 CHCHD1 RPL41 ATP5MC3 POLR2K ATP5MK HSPE1 UQCR10 PSMA1
TOMM5 NDUFA1 UQCRH TMEM14C BTF3 DPY30 TBCA RPS27A NDUFB3 PSMB7 COX6C SNRPC SNRPF PSMB6 NDUFS5 RPS10 ATP5MJ RPS13 COX7A2 RPL31 COX16 MRPL36 TMA7 TOMM22 SF3B6
SNRPE

Gene set: Autosomal recessive axonal neuropathy with neuromyotonia ORPHA:324442
